Organism: Arabidopsis thaliana
Source: Gene Ontology annotations
Aspect: cellular component
Evidence codes: IBA biological aspect of ancestor

Genes annotated directly: is active in, IBA (4):
- AT1G04810 (26S proteasome regulatory complex, non-ATPase subcomplex, Rpn2/Psmd1 subunit)
- AT2G32730 (26S proteasome regulatory complex, non-ATPase subcomplex, Rpn2/Psmd1 subunit)
- RPN1A (26S proteasome regulatory subunit S2 1A)
- RPN1B (26S proteasome regulatory subunit S2 1B)

GO term: proteasome storage granule
An aggregation of proteasome core protease (CP) and regulatory particle (RP) complexes that localizes in the cytoplasm as dot-like structures when cells are in a quiescent state.
Identifier: GO:0034515
Parent terms: is a intracellular membraneless organelle; part of cytoplasm
